GO term: cytolysis in another organism
Species: Mus musculus
Database: Gene Ontology annotations
Description: The killing by an organism of a cell in another organism by means of the rupture of cell membranes and the loss of cytoplasm.
Identifier: GO:0051715
Synonyms: cytolysis in other organism; cytolysis of cells of another organism
Parent terms: is a cytolysis; is a killing of cells of another organism
Aspect: biological process
Evidence codes: IDA direct assay; IMP mutant phenotype; ISO sequence orthology

Genes annotated directly (9):
- Ccl28 (C-C motif chemokine ligand 28): involved in, ISO
- Gbp2 (guanylate binding protein 2): involved in, IMP PMID:24715728; IMP PMID:24739961; IDA PMID:25774715; IDA PMID:25774716
- Gbp2b (guanylate binding protein 2b): involved in, IMP PMID:24715728; IMP PMID:24739961
- Gbp3 (guanylate binding protein 3): involved in, IMP PMID:24715728; IMP PMID:24739961
- Gbp5 (guanylate binding protein 5): involved in, IMP PMID:24715728; IMP PMID:24739961; IDA PMID:25774715; IDA PMID:25774716; 1 more
- Gbp7 (guanylate binding protein 7): involved in, IMP PMID:24739961
- Igtp (interferon gamma induced GTPase): involved in, IDA PMID:16940170
- Pim1 (Pim1, proto-oncogene, serine/threonine kinase): acts upstream of or within, ISO
- Sfn (stratifin): acts upstream of or within, ISO
